PMC12486367-Supplementary_Data2.pdf-182-TOPORS_TOPORS
Homo sapiens, Harmonizome dataset Rummagene Transcription Factor Associations 2026

Study: PMC12486367
Set type: transcription factor
Association: gene-transcription factor associations from automated text-mining of biomedical literature
Measurement: association by text-mining

Genes (59):
- DIPK2B (divergent protein kinase domain 2B)
- BZW1 (basic leucine zipper and W2 domains 1)
- MIDN (midnolin)
- IRF1 (interferon regulatory factor 1)
- TSPYL4 (TSPY like 4)
- UBXN1 (UBX domain protein 1)
- MS4A4A (membrane spanning 4-domains A4A)
- HACE1 (HECT domain and ankyrin repeat containing E3 ubiquitin protein ligase 1)
- ACSL3 (acyl-CoA synthetase long chain family member 3)
- HLA-DRA (major histocompatibility complex, class II, DR alpha)
- PCDH20 (protocadherin 20)
- LRRC8B (leucine rich repeat containing 8 VRAC subunit B)
- MAF (MAF bZIP transcription factor)
- SHROOM1 (shroom family member 1)
- TNRC6B (trinucleotide repeat containing adaptor 6B)
- DDIT3 (DNA damage inducible transcript 3)
- FOXJ2 (forkhead box J2)
- PDE4A (phosphodiesterase 4A)
- EVA1B (eva-1 homolog B)
- CD99L2 (CD99 molecule like 2)
- ZFYVE16 (zinc finger FYVE-type containing 16)
- GSPT1 (G1 to S phase transition 1)
- POGZ (pogo transposable element derived with ZNF domain)
- GARRE1 (granule associated Rac and RHOG effector 1)
- HMGN4 (high mobility group nucleosomal binding domain 4)
- ANO6 (anoctamin 6)
- OGDH (oxoglutarate dehydrogenase)
- PODN (podocan)
- ZNF703 (zinc finger protein 703)
- WNT3 (Wnt family member 3)
- ID3 (inhibitor of DNA binding 3)
- EVPLL (envoplakin like)
- PLIN2 (perilipin 2)
- BRD8 (bromodomain containing 8)
- FHL3 (four and a half LIM domains 3)
- FAM229A (family with sequence similarity 229 member A)
- WASHC4 (WASH complex subunit 4)
- VMA12 (vacuolar ATPase assembly factor VMA12)
- NRK (Nik related kinase)
- ENPEP (glutamyl aminopeptidase)
- RBM5 (RNA binding motif protein 5)
- PRDX3 (peroxiredoxin 3)
- ARL10 (ARF like GTPase 10)
- NEK1 (NIMA related kinase 1)
- SCCPDH (saccharopine dehydrogenase (putative))
- ITPR1 (inositol 1,4,5-trisphosphate receptor type 1)
- HYAL3 (hyaluronidase 3)
- EEF1AKMT3 (EEF1A lysine methyltransferase 3)
- ZNF24 (zinc finger protein 24)
- OSTM1 (osteoclastogenesis associated transmembrane protein 1)
- RBM22 (RNA binding motif protein 22)
- DUSP23 (dual specificity phosphatase 23)
- SLC25A24 (solute carrier family 25 member 24)
- TMEM44 (transmembrane protein 44)
- ENO2 (enolase 2)
- DCDC2 (doublecortin domain containing 2)
- GBE1 (1,4-alpha-glucan branching enzyme 1)
- SNX10 (sorting nexin 10)
- PPM1B (protein phosphatase, Mg2+/Mn2+ dependent 1B)
